# PMC10526229__F1

Organism: Homo sapiens
Source: Harmonizome dataset PFOCR Pathway Figure Associations 2024
Set type: pathway
Association: protein-pathway associations extracted from figures in published literature
Measurement: association by literature curation

Notch Signaling by Small-Molecular Compounds and Its Potential in Anticancer Studies (Pathway Figure Optical Character Recognition, )

Genes (9):
- NOTCH4 (notch receptor 4)
- SI (sucrase-isomaltase)
- FURIN (furin, paired basic amino acid cleaving enzyme)
- MTOR (mechanistic target of rapamycin kinase)
- DLL4 (delta like canonical Notch ligand 4)
- NOTCH3 (notch receptor 3)
- NOTCH2 (notch receptor 2)
- DLL3 (delta like canonical Notch ligand 3)
- DLL1 (delta like canonical Notch ligand 1)

Study: PMC10526229
Link: https://pfocr.wikipathways.org/figures/PMC10526229__F1.html
